Organism: Caenorhabditis elegans
Source: WormEnrichr library GO Biological Process AutoRIF Predicted zscore
Set type: genes predicted for the term from their co-expression with genes already linked to it

Genes (200):
act-2, ani-1, aspm-1, athp-1, athp-2, B0205.1, bath-41, bmk-1, brc-1, brf-1, bub-3, C02B10.4, C08F8.3, C28A5.2, C49F5.6, C50B6.3, capg-1, ccep-97, ccr-4, cdc-25.1, cdc-5L, cdk-1, cdl-1, ced-9, ceh-83,
cfp-1, chk-1, citk-2, cks-1, csb-1, csn-6, ctf-4, ctnb-1, cyb-1, cyb-3, cyk-4, D2030.8, daf-18, dcr-1, dnj-23, dnsn-1, dpt-1, drsh-1, dscc-1, dsh-2, efl-1, egc-2, ekl-1, emb-5, ergo-1,
eri-5, evl-18, F27D4.8, F56F11.4, F57C9.4, F59E12.1, fcd-2, fzy-1, glb-26, gld-3, gldr-2, gln-6, gon-4, gpr-2, grp-1, gsox-1, gtf-2H2C, haps-1, hcf-1, hcp-1, hcp-2, hcp-3, hcp-4, hcp-6, hel-1,
him-1, hrpf-2, hsr-9, icp-1, imb-2, ints-9, isw-1, jhdm-1, K05C4.7, kle-2, klp-18, klp-19, let-99, lex-1, lin-35, lin-53, lin-54, lin-65, M01E5.3, mbtr-1, mcm-10, mcm-2, mcm-3, mcm-4, mcm-7,
mdf-2, mei-1, mes-4, mip-2, mlh-1, mog-1, mom-5, morc-1, mre-11, mrg-1, mtr-4, nasp-2, nop-1, npp-10, npp-15, npp-18, npp-2, npp-21, npp-3, npp-5, npp-6, npp-8, nrd-1, nyn-2, orc-2,
orc-4, par-3, pbrm-1, pcmd-1, pcn-1, pig-1, plk-1, pola-1, pold-1, pole-1, pqn-51, prmt-9, prp-19, R144.10, rad-51, ran-1, rbm-22, rfc-1, rfc-3, rga-3, rha-1, rif-1.1, rod-1, rpa-2, rsp-6,
rtfo-1, sas-6, scc-1, set-21, set-22, set-24, set-25, set-9, sftb-1, skp-1, smc-3, smc-4, smc-5, smc-6, smgl-2, sna-2, snpc-4, snu-66, spat-1, stip-1, sup-17, sur-6, swsn-6, swsn-7, syf-3,
T19H12.2, T20F5.6, taf-2, tba-1, tbb-2, tim-1, top-2, tost-1, trcs-2, ubc-18, ubc-9, ubr-5, ulp-2, ulp-5, unc-59, W04A8.1, wapl-1, wee-1.3, xpo-2, Y14H12B.2, Y4C6B.1, Y53F4B.9, zen-4, ztf-8, zyg-9

Gene set: positive regulation of cytoskeleton organization (GO:0051495)
